Organism: Homo sapiens
Source: Harmonizome dataset CTD Gene-Disease Associations
Set type: disease
Association: gene-disease associations by manual literature curation
Measurement: association by literature curation

Genes (31):
- SCN3A (sodium voltage-gated channel alpha subunit 3)
- ABCB1 (ATP binding cassette subfamily B member 1)
- CYP3A4 (cytochrome P450 family 3 subfamily A member 4)
- KYAT1 (kynurenine aminotransferase 1)
- ABCC2 (ATP binding cassette subfamily C member 2)
- NOS2 (nitric oxide synthase 2)
- ABCC1 (ATP binding cassette subfamily C member 1 (ABCC1 blood group))
- NR1I2 (nuclear receptor subfamily 1 group I member 2)
- CYP19A1 (cytochrome P450 family 19 subfamily A member 1)
- NUCLEOLIN (nucleolin multifunctional protein)
- SLC22A7 (solute carrier family 22 member 7)
- CYP2C19 (cytochrome P450 family 2 subfamily C member 19)
- KCNH2 (potassium voltage-gated channel subfamily H member 2)
- HSD3B2 (hydroxy-delta-5-steroid dehydrogenase, 3 beta- and steroid delta-isomerase 2)
- GPD2 (glycerol-3-phosphate dehydrogenase 2)
- CYP17A1 (cytochrome P450 family 17 subfamily A member 1)
- GABRA1 (gamma-aminobutyric acid type A receptor subunit alpha1)
- ST13 (ST13 Hsp70 interacting protein)
- CAT (catalase)
- HLA-B (major histocompatibility complex, class I, B)
- GABRA2 (gamma-aminobutyric acid type A receptor subunit alpha2)
- NR3C1 (nuclear receptor subfamily 3 group C member 1)
- CHKA (choline kinase alpha)
- GSTM1 (glutathione S-transferase mu 1)
- GNAI2 (G protein subunit alpha i2)
- SOD2 (superoxide dismutase 2)
- RELN (reelin)
- IGF1 (insulin like growth factor 1)
- PPP3CA (protein phosphatase 3 catalytic subunit alpha)
- DNAJC6 (DnaJ heat shock protein family (Hsp40) member C6)
- F10 (coagulation factor X)

Gene set: Epilepsy, Complex Partial
Link: http://ctdbase.org/detail.go?type=disease&acc=MESH:D017029
